Organism: Homo sapiens
Source: Enrichr library MAGMA Drugs and Diseases
Set type: genes mapped to variants associated with a trait
Resource: https://github.com/nybell/drugsets/tree/main/DATA/GENESETS

Genes (57):
- BDNF (brain derived neurotrophic factor)
- NTF3 (neurotrophin 3)
- ABCC2 (ATP binding cassette subfamily C member 2)
- ABCB4 (ATP binding cassette subfamily B member 4)
- TUBB6 (tubulin beta 6 class V)
- GMNN (geminin DNA replication inhibitor)
- TUBB4B (tubulin beta 4B class IVb)
- PNPLA3 (patatin like domain 3, 1-acylglycerol-3-phosphate O-acyltransferase)
- DOK5 (docking protein 5)
- SMAD3 (SMAD family member 3)
- ABCC1 (ATP binding cassette subfamily C member 1 (ABCC1 blood group))
- TUBB1 (tubulin beta 1 class VI)
- RALBP1 (ralA binding protein 1)
- GATA3 (GATA binding protein 3)
- BCR (BCR activator of RhoGEF and GTPase)
- SRI (sorcin)
- TYMS (thymidylate synthetase)
- TUBB (tubulin beta class I)
- TUBA4A (tubulin alpha 4a)
- VWF (von Willebrand factor)
- CXCL12 (C-X-C motif chemokine ligand 12)
- DROSHA (drosha ribonuclease III)
- TUBB3 (tubulin beta 3 class III)
- CP (ceruloplasmin)
- BMP7 (bone morphogenetic protein 7)
- ODC1 (ornithine decarboxylase 1)
- CEP72 (centrosomal protein 72)
- PIK3CA (phosphatidylinositol-4,5-bisphosphate 3-kinase catalytic subunit alpha)
- TUBA1B (tubulin alpha 1b)
- GSTA1 (glutathione S-transferase alpha 1)
- CDKN1B (cyclin dependent kinase inhibitor 1B)
- BCL2 (BCL2 apoptosis regulator)
- TOP2A (DNA topoisomerase II alpha)
- ABL1 (ABL proto-oncogene 1, non-receptor tyrosine kinase)
- MYCN (MYCN proto-oncogene, bHLH transcription factor)
- AFP (alpha fetoprotein)
- TUBA3E (tubulin alpha 3e)
- CYP3A5 (cytochrome P450 family 3 subfamily A member 5)
- ABCC3 (ATP binding cassette subfamily C member 3)
- NR1I2 (nuclear receptor subfamily 1 group I member 2)
- TUBA3C (tubulin alpha 3c)
- TUBA1A (tubulin alpha 1a)
- ABCC10 (ATP binding cassette subfamily C member 10)
- PIK3CG (phosphatidylinositol-4,5-bisphosphate 3-kinase catalytic subunit gamma)
- AR (androgen receptor)
- FGF2 (fibroblast growth factor 2)
- TUBB8 (tubulin beta 8 class VIII)
- NRG1 (neuregulin 1)
- TUBB2B (tubulin beta 2B class IIb)
- CAPG (capping actin protein, gelsolin like)
- TUBA3D (tubulin alpha 3d)
- ACTG1 (actin gamma 1)
- ABCB1 (ATP binding cassette subfamily B member 1)
- TUBA1C (tubulin alpha 1c)
- TUBB4A (tubulin beta 4A class IVa)
- TUBB2A (tubulin beta 2A class IIa)
- ATRX (ATRX chromatin remodeler)

Gene set: Vincristine
